GO term: musculoskeletal movement, spinal reflex action
Species: Mus musculus
Database: Gene Ontology annotations
Description: Involuntary movement caused by the application of a stimulus to an organism and a subsequent movement. The signal processing of this movement takes place in the spinal cord.
Identifier: GO:0050883
Parent terms: is a musculoskeletal movement; is a reflex
Aspect: biological process
Evidence codes: IMP mutant phenotype

Genes annotated directly (3):
- Ascl1 (achaete-scute family bHLH transcription factor 1): acts upstream of or within, IMP PMID:23616538
- Cacna1a (calcium channel, voltage-dependent, P/Q type, alpha 1A subunit): acts upstream of or within, IMP PMID:11718712
- Drd3 (dopamine receptor D3): acts upstream of or within, IMP PMID:15601940
